Organism: Homo sapiens
Source: Enrichr library Rare Diseases AutoRIF ARCHS4 Predictions
Set type: genes associated with a disease
Resource: https://amp.pharm.mssm.edu/geneshot/

Genes (200):
A2ML1, AADACL2, ABCA12, ADGRF4, AHNAK2, ALOX12B, ALOXE3, ALS2CL, ANXA8, ANXA8L1, AQP3, ARHGEF37, ARHGEF4, ASPRV1, BCL2L2, BPIFC, C1orf116, CALML3, CALML5, CAPNS2, CARD18, CASP14, CDSN, CERS3, CLCA2,
CLDN1, CLTB, CNFN, CNOT12, COL17A1, CRCT1, CRNN, CRYBG2, CSTA, CTC-518B2.8, CWH43, CYSRT1, DAB2IP, DEFB103A, DEFB103B, DEFB4A, DEFB4B, DMKN, DNAJB2, DSC1, DSC2, DSC3, DSG1, DSG3, DSP,
DUOXA1, ENDOU, EPS8L1, EVPL, FAM25A, FAM25BP, FAM25G, FAT2, FGFBP1, FGFR3, FLG, FLG2, FOXN1, GJB2, GJB3, GJB4, GJB5, GJB6, GLTP, GPR87, GRHL3, HAL, HR, IFFO2, IL20RB,
IL36G, IL36RN, IL37, IRF6, ITPKC, IVL, JUP, KCTD11, KLK10, KLK12, KLK13, KLK5, KLK7, KLK8, KPLCE, KPRP, KRT1, KRT10, KRT13, KRT14, KRT16, KRT16P3, KRT16P4, KRT17P2, KRT2,
KRT23, KRT4, KRT5, KRT6A, KRT6B, KRT6C, KRT75, KRT77, KRT78, KRTDAP, LAD1, LCE1A, LCE1B, LCE1C, LCE1E, LCE1F, LCE2A, LCE2B, LCE2C, LCE2D, LCE3D, LCE3E, LCE6A, LGALS7, LGALS7B,
LIPM, LORICRIN, LY6D, LY6G6C, LYNX1, LYPD3, MINK1, MUC21, NCCRP1, NDRG1, NECTIN1, NLRP10, NR1D1, PERP, PGLYRP3, PGLYRP4, PI3, PKP1, PKP3, PLA2G2F, PLA2G4E, PLA2G4F, PLCH2, PNLIPRP3, POF1B,
PPL, PRNP, PSAPL1, RDH12, RHCG, RNASE7, RNF39, RP1-20N18.10, S100A14, S100A7, S100A7A, SACK1B, SACK1C, SACK1G, SBSN, SCEL, SDC1, SDR9C7, SERPINA12, SERPINB12, SERPINB13, SERPINB4, SERPINB5, SERPINB7, SFN,
SH3PXD2A, SLC10A6, SLURP1, SNX33, SPINK5, SPINK7, SPRR1A, SPRR1B, SPRR2A, SPRR2B, SPRR2D, SPRR2E, SPRR2F, SPRR2G, SULT2B1, TACSTD2, TGM1, TGM3, TMPRSS11D, TNS4, TP63, TRIM29, WFDC5, XKRX, ZNF750

Set: Keratosis palmoplantaris striata 3
